Organism: Caenorhabditis elegans
Source: TransmiR v3, ChIP-seq

Level 1: binding at a predicted promoter (1):
- cel-mir-249

Transcription factor: ztf-11 (Zinc finger protein ztf-11)
